negative regulation of acute inflammatory response to antigenic stimulus
Sus scrofa, Gene Ontology annotations

Any process that stops, prevents, or reduces the frequency, rate, or extent of an acute inflammatory response to an antigenic stimulus.

Identifier: GO:0002865
Synonyms: down regulation of acute inflammatory response to antigenic stimulus; down-regulation of acute inflammatory response to antigenic stimulus; downregulation of acute inflammatory response to antigenic stimulus
Parent terms: is a negative regulation of acute inflammatory response; is a negative regulation of inflammatory response to antigenic stimulus; is a regulation of acute inflammatory response to antigenic stimulus
Regulates: negatively regulates acute inflammatory response to antigenic stimulus
Aspect: biological process
Evidence codes: IEA electronic annotation

Genes annotated directly (1):
- SELENOS (selenoprotein S): involved in, IEA
